# early viral transcription

Organism: Macaca mulatta
Source: Gene Ontology annotations
Aspect: biological process
Evidence codes: IEA electronic annotation

The first phase of viral transcription that occurs after entry of the virus into the host cell, but prior to viral genome replication. It involves the transcription of genes for non-structural proteins, and for lytic viruses, the early gene products are involved in establishing control over the host cell.

Genes annotated directly (2):
- CCNT2 (cyclin T2): involved in, IEA
- MON1B (MON1 homolog B, secretory trafficking associated): involved in, IEA

Identifier: GO:0019085
Parent terms: is a viral transcription
